# brain white matter

Organism: Mus musculus
Source: Alliance of Genome Resources curated wild-type expression
Aspect: anatomical structure
Further genes annotated only to more specific terms: 302

Genes expressed here (35):
- Uri1 (URI1, prefoldin-like chaperone): (TS28, immunohistochemistry) PMID:9878255
- Ppt1 (palmitoyl-protein thioesterase 1): (TS28, RNA in situ) PMID:10611498
- Wdr47 (WD repeat domain 47): (TS26, immunohistochemistry) PMID:39609633
- Olig1 (oligodendrocyte transcription factor 1): (TS28, RNA in situ) PMID:11091082; (TS27, RNA in situ) PMID:11091082
- Igf1 (insulin-like growth factor 1): (TS28, immunohistochemistry) PMID:40770097
- Aif1 (allograft inflammatory factor 1): (TS28, immunohistochemistry) PMID:40770097
- Syngr1 (synaptogyrin 1): (TS28, RNA in situ) PMID:9760194
- Postn (periostin, osteoblast specific factor): (TS26, immunohistochemistry) PMID:18040074; (TS21, immunohistochemistry) PMID:18040074; 1 more
- Opalin (oligodendrocytic myelin paranodal and inner loop protein): (TS28, immunohistochemistry) PMID:18490449; (TS28, western) PMID:18490449
- Adcy3 (adenylate cyclase 3): (TS28, immunohistochemistry) PMID:28122017
- Nin (ninein): (TS24, immunohistochemistry) PMID:25741725
- Epha7 (Eph receptor A7): (TS20, immunohistochemistry) PMID:10640695
- Dcc (DCC netrin 1 receptor): (TS24, immunohistochemistry) PMID:11044395
- Tspyl2 (TSPY-like 2): (TS28, western) PMID:16374801
- Cspg4 (chondroitin sulfate proteoglycan 4): (TS28, immunohistochemistry) PMID:10366628; (TS26, immunohistochemistry) PMID:16682644
- Rbfox3 (RNA binding protein, fox-1 homolog (C. elegans) 3): (TS26, immunohistochemistry) PMID:38238293
- Psap (prosaposin): (TS28, RNA in situ) PMID:7992842
- Ctnnb1 (catenin beta 1): (TS23, immunohistochemistry) PMID:22360971
- Wasf1 (WASP family, member 1): (TS28, RNA in situ) PMID:16723544
- Cntn2 (contactin 2): (TS28, immunohistochemistry) PMID:8089271
- Baalc (brain and acute leukemia, cytoplasmic): (TS21, immunohistochemistry) PMID:15749074
- Olig2 (oligodendrocyte transcription factor 2): (TS28, RNA in situ) PMID:11091082; (TS27, RNA in situ) PMID:11091082; 1 more
- Mobp (myelin-associated oligodendrocytic basic protein): (TS28, RNA in situ) PMID:9272636
- Tubb3 (tubulin, beta 3 class III): (TS27, immunohistochemistry) PMID:10920050; (TS26, immunohistochemistry) PMID:38238293
- Sema4d (sema domain, immunoglobulin domain (Ig), transmembrane domain (TM) and short cytoplasmic domain, (semaphorin) 4D): (TS28, RNA in situ) PMID:14534257
- Racgap1 (Rac GTPase-activating protein 1): (TS28, knock-in reporter) PMID:11287179
- Gfap (glial fibrillary acidic protein): (TS26, immunohistochemistry) PMID:38238293
- Adk (adenosine kinase): (TS28, immunohistochemistry) PMID:33863781
- Qsox1 (quiescin Q6 sulfhydryl oxidase 1): (TS24, immunohistochemistry) PMID:18034316; (TS21, immunohistochemistry) PMID:18034316; 1 more
- Anxa7 (annexin A7): (TS28, immunohistochemistry) PMID:15819996
- Mapk8 (mitogen-activated protein kinase 8): (TS26, immunohistochemistry) PMID:26387958
- Nefm (neurofilament, medium polypeptide): (TS23, immunohistochemistry) PMID:35727300
- Unc5d (unc-5 netrin receptor D): (TS27, RNA in situ) PMID:21216843
- Mbp (myelin basic protein): (TS28, immunohistochemistry) PMID:18490449; (TS28, western) PMID:18490449
- Coro1c (coronin, actin binding protein 1C): (TS28, immunohistochemistry) PMID:15813925

Identifier: EMAPA:35187
Parent terms: is a white matter; part of brain
Child terms with annotated genes: brainstem white matter (13); cerebellum white matter (159); cerebral hemisphere white matter (203); brain commissure (161)
